# circuitry

Organism: Homo sapiens
Source: Harmonizome dataset GeneRIF Biological Term Annotations
Set type: biological term
Association: gene-biological term associations from literature-supported statements describing functions of genes
Measurement: association by literature curation

Genes (72):
CHRNA4 E2F1 PTK2 KRT23 PTEN CHRNB2 DUOX2 SLC6A4 APP CACNA1C CHL1 DRD4 YWHAE MET HIPK2 BDNF GABBR1 GLI1 RUNX1T1 GRM5 MIR193A ZAP70 HIF1A CNOT1 PEBP1
NOTCH1 SLC6A3 RUNX1 SYPL1 MAPK8 MTOR HBP1 SNAI1 NANOG KLF4 APOE GHRL CTNNB1 CRTC2 SOX2 USF1 SIRT2 CSF1 GDNF MIR96 NFIA PPARA ADCYAP1R1 CNOT3 BACE1
COMT KAT2B PIN1 BIRC5 KLF15 MIR101-2 GSK3B SMAD4 ATP1A2 SLC5A7 TP53 POU5F1 ITPR1 RHEB DUOX1 CEBPA PER2 DRD2 CNR1 CNOT2 PSEN1 IL1B
